Cocal virus: curated Gene Ontology annotations
Source: UniProt-GOA
Evidence codes: ISS sequence or structural similarity

host cell membrane (cellular component, GO:0033644)
- G (Glycoprotein): located in, ISS

virion membrane (cellular component, GO:0055036)
- G: located in, ISS
